Gene set: MP_INCREASED_RIGHT_VENTRICLE_SYSTOLIC_PRESSURE
Species: Mus musculus
Database: MSigDB 2026.2.Mm, Mammalian Phenotype Ontology
Description: increase in the pressure in the right ventricle as the heart contracts and pumps blood into the arteries
Exact source: MP:0010758

Members (9):
Ada, Adora2a, Bmpr2, Cavin1, Erg, S100a1, Slc6a4, Sod3, Vip
